Organism: Homo sapiens
Source: Gene Ontology annotations
Aspect: biological process
Evidence codes: IDA direct assay; IEA electronic annotation; ISS sequence or structural similarity

Genes annotated directly (6):
- CD38 (CD38 molecule): involved in, IEA
- SP1 (Sp1 transcription factor): involved in, ISS
- XRCC1 (X-ray repair cross complementing 1): involved in, IDA PMID:28002403
- JAK2 (Janus kinase 2): involved in, IEA
- CHUK (component of inhibitor of nuclear factor kappa B kinase complex): involved in, IEA
- RNF112 (ring finger protein 112): involved in, ISS; IEA

Further genes annotated to more specific terms (8):
PRKD1 DAPK1 PRKCD GPX3 APOA4 CD36 SIN3A MGST1

GO term: response to hydroperoxide
Any process that results in a change in state or activity of a cell or an organism (in terms of movement, secretion, enzyme production, gene expression, etc.) as a result of a hydroperoxide stimulus. Hydroperoxides are monosubstitution products of hydrogen peroxide, HOOH.
Identifier: GO:0033194
Parent terms: is a response to oxidative stress; is a response to oxygen-containing compound
Child terms with annotated genes: response to lipid hydroperoxide (3); response to alkyl hydroperoxide (1); cellular response to hydroperoxide (6)
